Gene set: POU5F1 18358816 ChIP-ChIP MESCs Mouse
Species: Mus musculus
Database: Enrichr library ChEA 2022
Study: PMID:18358816
Set type: target genes near binding peaks of a transcription factor in ChIP experiments
Resource: https://maayanlab.cloud/chea3/

Genes (526):
Aasdhppt, Acp6, Acy1, Adamts4, Adipor1, Adipor2, Adpgk, Aggf1, Alad, Aldh1a2, Aldh7a1, Alg8, Alkbh3, Amh, Amotl2, Anapc7, Ankrd10, Ankrd37, Ankrd6, Anxa7, Aox1, Ap3b2, Apoc1, Apoe, Arhgap1,
Arhgap12, Arsa, Asxl1, Atcay, Atf7ip, Atoh1, Atp10d, Aurkb, Avpi1, B4galt3, Best3, Birc6, Bmp8a, Bok, Bpgm, Btn2a2, Camk1g, Camk2n1, Capn10, Capn2, Casq2, Cbx1, Cbx5, Cbx7, Cchcr1,
Ccr6, Cct6a, Cct7, Cd38, Cdc20, Cdca2, Cdca5, Cdca7, Cdk5r2, Cdk5rap1, Cdkn2c, Cdt1, Cdx1, Cdx4, Cend1, Cenpo, Cenpp, Cfc1, Chd9, Chek1, Chrna4, Chst5, Cldn4, Cmtm1, Cnih4,
Cnn3, Cobl, Cops4, Cox5a, Cox5b, Cripto, Crmp1, Cryl1, Cst3, Ctcf, Cwf19l2, Cyp26a1, Dab1, Dapk1, Dbf4, Dclre1c, Ddb1, Ddx5, Dennd2c, Derl2, Det1, Dgka, Dhx40, Dido1, Dkk1,
Dll1, Dlx5, Dnajc8, Dph1, Dpm2, Dppa3, Drg2, Dst, Dusp12, Dusp6, Dut, Dync1i2, Dyrk3, E2f4, Edn2, Eef1b2, Ei24, Enpp2, Entpd1, Epc1, Epc2, Ephx2, Ercc1, Etv4, Etv5,
Evc, Evc2, Evx1, Exosc6, Eya1, Fbf1, Fbxl14, Fbxo15, Fbxo27, Fgfr2, Fn1, Foxh1, Foxred2, Ftsj1, Fubp3, Fundc1, Gabpa, Gad2, Gadd45g, Galr2, Gapdh, Gbf1, Gcat, Gdf7, Gins3,
Gjb3, Gmpr2, Gosr1, Got1, Gp5, Gpa33, Gpc3, Gpr139, Grap2, Grhl3, Grik4, Grsf1, Gtf2b, Gtf2f2, Gtf3c3, Has2, Hck, Hdac2, Hdlbp, Hemk1, Hexb, Hivep1, Hook2, Hoxa10, Hoxb1,
Hoxb13, Hoxb4, Hoxd11, Hps3, Hs6st2, Hspa1a, Hspa1b, Hspa1l, Id2, Ifitm1, Ifitm2, Ifitm3, Ift20, Ikbkg, Il10, Il17rd, Il6st, Ildr1, Rif1, Itgb3bp, Itpk1, Itpka, Jam2, Jarid2, Kbtbd3,
Kcnb1, Kcnh3, Kcnrg, Kctd3, Kctd9, Kif15, Kifc3, Klf2, Klf9, Klhl20, Lamc2, Laptm5, Lefty1, Lefty2, Lfng, Liph, Lmbr1, Lmbrd2, Lrpap1, Lrrc1, Lrrc2, Lrrc34, Lrrn2, Lrrtm3, Lysmd3,
Maf, Map2k3, Map3k7, Mapk4, Ebf3, Max, Mb, Mcee, Mcf2, Mcm4, Mecr, Med11, Meis1, Mettl6, Mga, Mgat3, Mis12, Mkrn3, Moap1, Mos, Mphosph10, Mrpl1, Mrpl38, Mrpl43, Mrps2,
Mrps23, Mrps31, Msh6, Msln, Msx2, Mtfr1, Mthfd1, Mtss1, Mybl2, Myf5, Myo1g, Nanog, Nanp, Ncbp2, Nck2, Ndufa13, Ndufb3, Ndufs1, Ndufs2, Nedd8, Nefl, Nek2, Neurog1, Nfe2l2, Nfia,
Nfkbia, Nif3l1, Nkx2-2, Nodal, Nol12, Nol3, Nol9, Notch1, Nr6a1, Nrarp, Nras, Nrsn1, Nsg2, Ntn1, Nucks1, Nudt3, Nudt5, Nufip2, Nup50, Nup88, Nvl, Ogt, Olfml2a, Osr2, Ostf1,
Otop1, Oxct1, Pax1, Pax6, Pax9, Pcdhga10, Pcdhga12, Pcdhga4, Pcdhgb1, Pcdhgb2, Pcdhgb6, Pcdhgb7, Pcna, Pcyt1a, Pde6a, Pdgfa, Pdgfc, Pdpn, Pef1, Per2, Pex11b, Pex3, Phactr1, Phc1, Phpt1,
Phyhip, Pik3r2, Pim1, Pip5k1b, Pip5kl1, Pipox, Pitpnc1, Pitx3, Plekha7, Plekhj1, Plscr1, Pmf1, Pmpcb, Poldip3, Pole3, Polr3b, Pou5f1, Pphln1, Ppil3, Ppm1k, Ppp1r11, Ppp1r15b, Ppp1r16a, Ppp1r8, Ppp2r5b,
Pptc7, Prdm8, Prdx5, Prkce, Prkdc, Prmt8, Prpf38a, Psmb3, Psph, Ptch1, Ptch2, Ptger2, Ptger3, Ptgfrn, Ptpru, R3hdm1, Rab33a, Rab4b, Rai14, Rarb, Rarg, Rbbp5, Rbks, Rbm12b1, Rbm14,
Reep3, Rerg, Rest, Rexo4, Rfesd, Rfx4, Rhbdd2, Rhof, Ric8b, Rmnd5b, Rnd2, Ror1, Rpain, Rpl36, Rpl41, Rpl5, Rpl6, Rpl7a, Rpp14, Rps12, Rps17, Rps20, Rps21, Rsrc1, Rtn4rl1,
Sall1, Sdhb, Sema6a, Sema6c, Spic, Set, Sf3a1, Sf3a2, Sfrp1, Sfrp2, Sftpd, Sh3bp4, Shox2, Sil1, Sirpa, Slbp, Slc12a7, Slc18a3, Slc19a3, Slc20a1, Slc25a22, Slc25a3, Slc25a40, Slc26a2, Slc27a2,
Slc30a1, Slc39a14, Slc4a1ap, Slc5a11, Slc6a1, Slc6a12, Slc7a3, Slc9a2, Slit2, Sms, Snap91, Snx11, Socs2, Sox13, Sox17, Sox2, Spred1, Spry2, Srms, Srrm2, St3gal4, St6gal1, Stag1, Stc2, Stk16,
Stk40, Stmn2, Sulf2, Supt7l, Surf6, Syngr4, Sypl2, Sytl1, Tacc3, Taf15, Tas1r1, Tbc1d13, Tbc1d9, Tcea3, Tcf19, Tcf3, Tcf7, Tead1, Thbs2, Tiprl, Tle4, Tmco1, Tmeff1, Tmem106b, Tmem129,
Tmem131, Tmem143, Tmem144, Tmem168, Tmem50a, Tmem70, Tmod3, Tnfaip1, Trappc5, Trib3, Trim16, Trim34a, Trnt1, Tsen34, Tssk3, Tssk6, Tut1, Ubb, Ube2d3, Uchl3, Uck2, Ugt1a5, Uhrf2, Usp48, Vamp1,
Vat1, Vdac1, Vegfc, Vps72, Wdr31, Wdr47, Wdr75, Wnt1, Wnt8a, Wt1, Xrn2, Zbtb40, Zc3h10, Zc3h7a, Zcrb1, Pex1, Zfp36l1, Zfp42, Zfp57, Zfp64, Zfyve16, Zic2, Zic5, Zmat3, Zmynd15,
Zwint
